Organism: Gallus gallus
Source: Gene Ontology annotations
Aspect: cellular component
Evidence codes: IEA electronic annotation

Genes annotated directly (2):
- LOC107050103 (E3 ubiquitin-protein ligase synoviolin-like): part of, IEA
- SEL1L (SEL1L ERAD E3 ligase adaptor subunit): part of, IEA

GO term: Hrd1p ubiquitin ligase ERAD-L complex
A multiprotein complex that recognizes and ubiquitinates proteins with misfolded luminal domains during ER-associated protein degradation (ERAD). In S. cerevisiae, this complex contains the ubiquitin ligase Hrd1p.
Identifier: GO:0000839
Parent terms: is a Hrd1p ubiquitin ligase complex
